Gene list: MP_BRAINSTEM_HEMORRHAGE
Species: Mus musculus
Database: MSigDB 2026.2.Mm, Mammalian Phenotype Ontology
Description: bleeding into the brain stem
Exact source: MP:0006051

Members (5):
- Parl (presenilin associated, rhomboid-like)
- Cx3cr1 (C-X3-C motif chemokine receptor 1)
- Cbfb (core binding factor beta)
- Ndufs4 (NADH:ubiquinone oxidoreductase core subunit S4)
- Traf7 (TNF receptor-associated factor 7)
